Organism: Rattus norvegicus
Source: Gene Ontology annotations
Aspect: biological process
Further genes annotated only to more specific terms: 909
Evidence codes: IEA electronic annotation; ISO sequence orthology

Genes annotated directly (2):
- Inppl1 (inositol polyphosphate phosphatase-like 1): involved in, IEA
- Phex (phosphate regulating endopeptidase X-linked): acts upstream of or within, ISO

GO term: organophosphate metabolic process
The chemical reactions and pathways involving organophosphates, any phosphate-containing organic compound.
Identifier: GO:0019637
Synonyms: organophosphate metabolism
Parent terms: is a phosphorus metabolic process
Child terms with annotated genes: fructose 6-phosphate metabolic process (15); fructose 2,6-bisphosphate metabolic process (6); phosphocreatine metabolic process (4); phospholipid metabolic process (339); nucleoside phosphate metabolic process (533); glucose 1-phosphate metabolic process (1); glyceraldehyde-3-phosphate metabolic process (10); ribose phosphate metabolic process (296); fructose 1,6-bisphosphate metabolic process (7); beta-D-galactose catabolic process via UDP-galactose, Leloir pathway (6); thiamine diphosphate metabolic process (6); pyridoxal 5'-phosphate metabolic process (5); molybdopterin cofactor metabolic process (6); inositol phosphate metabolic process (30); organophosphate catabolic process (209); glucose 6-phosphate metabolic process (25); D-xylulose 5-phosphate metabolic process (1); alditol phosphate metabolic process (15); carbamoyl phosphate metabolic process (1); organophosphate biosynthetic process (472)
